# cytoplasmic microtubule organization

Organism: Danio rerio
Source: FishEnrichr library Phenotype GeneRIF Predicted zscore
Set type: genes predicted for the term from their co-expression with genes already linked to it

Genes (108):
rbpja, tdgf1, mylipa, rarab, chd7, elavl1a, smyd5, cdc25b, elavl2, smarca4a, fbl, pard6gb, tbp, dock1, epcam, mtrex, hdac1, hmmr, sass6, ca15b, ctcf, cdt1, hells, buc, sox11b,
cdh1, unga, tnpo2a, sox19b, axin1, cdc6, cnp, nusap1, gdf3, znf574, brca2, fzd7b, plk1, med24, bmp15, nus1, aurka, nanog, racgap1, nucleolin, rac1a, pwp2h, pak4, top2a, irag2,
heatr1, aurkb, dvl2, smad5, ahctf1, ezh2, aspm, flii, ssrp1a, ctnna1, mid1ip1l, bmb, myh9a, rrm2, ruvbl2, dnmt1, ddx39ab, ctnnb2, acvr1l, cnot8, ajuba, gspt1l, rab8a, ror2, slc25a25a,
hcfc1a, desi2, st14a, wnt8a, ttk, lnx2b, sae1, epb41l5, ncapd2, kif11, mkks, jmjd6, tmprss4a, cdk2, sall4, fgfr1a, snu13b, uhrf1, rad21a, esco2, dtl, caprin2, plxnb2a.1, snai1a, arf1,
metap2b, prmt6, tjp3, ryk, vangl2, cyp11a1.1, ncaph, pou5f3
